Compound: 153436-54-5
Species: Homo sapiens
Database: DSigDB
Evidence: PubChem bioassay activity

Targets (9):
- CYP2C9 (cytochrome P450 family 2 subfamily C member 9): Potency 0.3981 uM
- CYP2C19 (cytochrome P450 family 2 subfamily C member 19): Potency 1.9953 uM
- TDP1 (tyrosyl-DNA phosphodiesterase 1): Potency 16.7889 uM
- MAPK1 (mitogen-activated protein kinase 1): Potency 0.1 uM
- CYP1A2 (cytochrome P450 family 1 subfamily A member 2)
- GEM (GTP binding protein overexpressed in skeletal muscle)
- SLK (STE20 like kinase)
- JAK2 (Janus kinase 2): irf1 Inhibition [Ba/F3 cells] (IC50) 1.31 uM; irf1 Inhibition [HEL cells] (IC50) 3.157 uM; JAK2V617F Inhibition (IC50) 4.94 uM
- CYP3A4 (cytochrome P450 family 3 subfamily A member 4): Potency 5.0119 uM
